Transcription factor: SIX6 (SIX homeobox 6)
Species: Homo sapiens
Database: ChEA3 tissue library, hematopoietic
Content: genes co-expressed with the factor in samples of this tissue

Co-expressed genes (300):
PIP, MYL1, RP11-132A1.6, ANKRD30A, POU2AF2, PLPPR1, LIFR, ATP8A2P1, TMEFF2, SLC2A12, EHF, PRELID3BP8, NF1P7, SLC26A4, SEMA3D, TSPAN1, CLDN8, OR51C1, AC073109.2, SERPINA3, MYBPC1, STX19, NF1P4, GS1-304P7.2, NECTIN3,
RPS17P8, RP11-588D3.1, KLK4, AC018892.3, TMEM161BP1, MB, RFX6, PCDHA13, MTND5P16, SLC4A4, ALDH3B2, AZGP1, CPNE4, AIG1P1, AR, RP11-1J11.1, NPNT, GS1-304P7.1, RP11-744O11.2, MAOA, STEAP1, GJB1, RP11-726G23.12, DPP4, FOXA1,
TTC6, KLK3, SIX1, MTND1P16, SLC9A2, RP11-386M24.5, RP11-294C11.11, IL20RA, VN1R53P, STEAP4, MTND3P7, AC009237.2, SLC39A6, STEAP2, SLC45A2, CCDC110, DNASE2B, POTEF, RP11-22B10.3, LDHAL6EP, HSPA8P16, RP11-311B14.1, AMELX, TENM1, RNF148,
KLK2, ELOVL2, MTATP6P22, UACA, TENT5D, SPINK7, PMEPA1, TGFB2, MAL2, RP11-64K7.1, RANBP3L, FOLH1, PDLIM5, RP11-536C10.26, PRSS48, AMACR, KRTAP21-2, MTATP6P24, RNF133, RP11-573M3.4, RP1-27C22.1, CDC50B, SMARCA1, RP11-400K9.2, KCNG3,
CTD-2014N11.3, OR11H3P, COL10A1, MTND1P23, MTND5P5, CTC-260E6.7, GUCY1A2, EEF1B2P8, RFPL4AP6, ODC1, AC003989.4, ALCAM, PDCD10, HSD17B4, RP11-382A18.3, DSP, RP5-916O11.3, EPHA6, TRPM8, KCTD3, PRAC1, DNAH5, TRGJP, AC013268.3, NAALADL2,
NDUFB4P1, GSTA1, AGKP1, CYP4F27P, IL9, ARFGEF3, PCDHA7, RP11-1281K21.10, PWWP3B, GALNT7, GABRB2, C1orf21, RP11-536C10.15, RPL7P16, CAMSAP2, SGCD, CTAGE6, NF1P11, RP11-810K23.7, MID2, GOLGA4, RP5-1173P7.1, RP11-556G22.1, GFPT1, HOXA13,
ALDH1A3, GCC2, RP11-241F15.7, FAT1, OR4M2, CNKSR2, RP11-235P11.1, CTB-95D12.1, AC005588.2, LRIG3, PCDHA3, SOX9, RAB6C, HSFY7P, HSFY8P, RPS15AP34, CDS1, SLC25A6P5, RP11-471M2.4, PLPP1, PCDHB12, PURA, GOLGB1, RP11-142C4.4, AC026348.1,
RAB25, AZGP1P2, ARHGEF35, HOXD8, CNTN3, OR51F1, RP11-629O19.1, AC090094.1, SYT4, MIA3, RP11-475D10.5, RP11-512G4.1, UBE2FP2, SMOC2, RP11-689E3.2, OR51E1, TAS2R63P, CCND1, CCDC144BP, POTEE, ACSL3, UBE2U, C2orf72, EPHA7, SYT7,
GOLM1, POTEG, ABCC4, EIF5B, TRGC1, KCNC2, MAPK10, LRGUK, SLIT2, KLK12, AC073387.2, SMS, CWH43, TAX1BP1, USP9YP6, TDRP, NTNG1, RP1-161N10.1, AIDA, DNAH8, THSD7A, RAC1P6, PCDHA6, TUT7, MCCC2,
DEFB109B, COL12A1, ESRP1, TACSTD2, OR51A8P, ENTREP1, GASK1B, UTRN, SPATA18, AFDN, PCDHGB1, ST6GALNAC5, OR52R1, ATP6V0E1P3, DOCK4, RBM24, RP11-511I11.1, NCSTNP1, ANKRD50, MOGAT2, CTC-258N23.3, CTD-2014N11.2, RP1-207H1.2, SPARCL1, FNBP1L,
RP11-556O9.3, RP11-232D9.4, PIGFP3, MTCO1P28, MTCO3P39, KIF21A, SLC38A11, ATP2C1, PATE3, OR51E2, POTEB, RP11-392A14.9, NF1P10, AKAP9, EPCAM, COBLL1, CCNG2P1, OR51G1, PRKAR1AP1, MYO6, SI, OR7E47P, RP11-1325J9.1, LRRIQ1, IGHV1OR15-6,
AIMP1P1, DMXL1, RP11-666A1.7, RP5-1166A24.1, FKBP1AP2, RP11-712B9.5, HSPH1, RP11-810K23.9, TRIM36, DPPA2P3, VN1R13P, MTND2P33, BP-21264C1.1, AZGP1P1, USP9YP25, NF1P2, AC004980.10, CXADRP3, RP4-730D4.1, AC002366.3, KRTAP20-2, HNRNPH1P1, EDEM3, MUC6, FAM241A
